Gene set: PMC3145766-pone.0022856.s007.xlsx-Down-reg-overrep-bp-BINGO-Unnamed 142
Species: Homo sapiens
Database: Enrichr library Rummagene signatures
Study: PMC3145766
Set type: gene sets mined from supplementary tables of open-access papers
Resource: https://rummagene.com/

Labelled down (11):
- TGIF2 (TGFB induced factor homeobox 2)
- GFPT2 (glutamine--fructose-6-phosphate transaminase 2)
- EMILIN2 (elastin microfibril interfacer 2)
- GLI3 (GLI family zinc finger 3)
- CTSH (cathepsin H)
- TGFBI (transforming growth factor beta induced)
- RPF2 (ribosome production factor 2 homolog)
- ORC3 (origin recognition complex subunit 3)
- SLC27A2 (solute carrier family 27 member 2)
- FLRT2 (fibronectin leucine rich transmembrane protein 2)
- GARIN5A (golgi associated RAB2 interactor 5A)
